Organism: Macaca mulatta
Source: Gene Ontology annotations
Aspect: biological process
Evidence codes: IEA electronic annotation

Genes annotated directly: involved in, IEA (9):
- CNTNAP1 (contactin associated protein 1)
- DLG4 (discs large MAGUK scaffold protein 4)
- NEUROG1 (neurogenin 1)
- NLGN2 (neuroligin 2)
- PAFAH1B1 (platelet activating factor acetylhydrolase 1b regulatory subunit 1)
- SHANK1 (SH3 and multiple ankyrin repeat domains 1)
- SHANK3 (SH3 and multiple ankyrin repeat domains 3)
- TIFAB (TIFA inhibitor)
- USH1C (USH1 protein network component harmonin)

Further genes annotated to more specific terms (5):
- CDH23 (cadherin related 23)
- CLRN1 (clarin 1)
- MYO7A (myosin VIIA)
- PCDH15 (protocadherin related 15)
- USH1G (USH1 protein network component sans)

GO term: neuromuscular process controlling balance
Any process that an organism uses to control its balance, the orientation of the organism (or the head of the organism) in relation to the source of gravity. In humans and animals, balance is perceived through visual cues, the labyrinth system of the inner ears and information from skin pressure receptors and muscle and joint receptors.
Identifier: GO:0050885
Parent terms: is a neuromuscular process
Child terms with annotated genes: equilibrioception (6)
